# negative regulation of eosinophil activation

Organism: Rattus norvegicus
Source: Gene Ontology annotations
Aspect: biological process
Evidence codes: ISO sequence orthology

Any process that stops, prevents or reduces the frequency, rate or extent of eosinophil activation.

Genes annotated directly (1):
- Cd300a (Cd300a molecule): involved in, ISO

Identifier: GO:1902567
Synonyms: down regulation of eosinophil activation; down-regulation of eosinophil activation; downregulation of eosinophil activation
Parent terms: is a negative regulation of leukocyte activation; is a regulation of eosinophil activation
Regulates: negatively regulates eosinophil activation
